# myosin I complex

Organism: Schizosaccharomyces pombe
Source: Gene Ontology annotations
Aspect: cellular component
Evidence codes: IDA direct assay; IPI physical interaction

A myosin complex containing a class I myosin heavy chain and associated light chains; myosin I heavy chains are single-headed, possess tails of various lengths, and do not self-associate into bipolar filaments; myosin I complexes are involved in diverse processes related to membrane traffic and cell movement.

Genes annotated directly (3):
- cam1 (calmodulin): part of, IPI with myo1 PMID:11260263
- myo1 (myosin I myo1): part of, IPI with cam1 PMID:11260263
- cam2 (myosin I light chain Cam2): part of, IDA PMID:15504913

Identifier: GO:0045160
Parent terms: is a unconventional myosin complex
